Organism: Sus scrofa
Source: Gene Ontology annotations
Aspect: biological process
Evidence codes: IBA biological aspect of ancestor

Genes annotated directly (1):
- INCENP (inner centromere protein): involved in, IBA

GO term: meiotic spindle midzone assembly
The formation of the spindle midzone, the area in the center of the spindle where the spindle microtubules from opposite poles overlap, as a part of the process of meiosis.
Identifier: GO:0051257
Synonyms: meiotic spindle midzone biogenesis; meiotic spindle midzone biosynthesis; meiotic spindle midzone formation; spindle midzone assembly involved in meiosis; spindle midzone biogenesis involved in meiosis; spindle midzone biosynthesis involved in meiosis
Parent terms: is a spindle midzone assembly; is a meiotic cell cycle process; part of meiotic nuclear division
